# NCKAP5L

Organism: Homo sapiens
Source: miEAA, miRTarBase mature

microRNAs (22):
hsa-let-7e-5p, hsa-miR-1237-5p, hsa-miR-16-5p, hsa-miR-185-3p, hsa-miR-222-3p, hsa-miR-4488, hsa-miR-4492, hsa-miR-4498, hsa-miR-4505, hsa-miR-4640-5p, hsa-miR-4697-5p, hsa-miR-4726-5p, hsa-miR-4731-5p, hsa-miR-4755-3p, hsa-miR-5001-5p, hsa-miR-5787, hsa-miR-637, hsa-miR-6508-3p, hsa-miR-6846-5p, hsa-miR-6848-5p, hsa-miR-744-5p, hsa-miR-762
